GO term: heart morphogenesis
Species: Sus scrofa
Database: Gene Ontology annotations
Description: The developmental process in which the heart is generated and organized. The heart is a hollow, muscular organ, which, by contracting rhythmically, keeps up the circulation of the blood.
Identifier: GO:0003007
Parent terms: is a animal organ morphogenesis; part of heart development
Child terms with annotated genes: cardiogenic plate morphogenesis (1); embryonic heart tube morphogenesis (20); outflow tract morphogenesis (40); endocardial cushion morphogenesis (16); cardiac chamber morphogenesis (60); growth involved in heart morphogenesis (3); cardiac muscle tissue morphogenesis (29); cardiac epithelial to mesenchymal transition (11); heart formation (10); cell adhesion involved in heart morphogenesis (2)
Aspect: biological process
Evidence codes: IBA biological aspect of ancestor; IEA electronic annotation; ISS sequence or structural similarity

Genes annotated directly (3):
- CHD7 (chromodomain helicase DNA binding protein 7): involved in, IBA; IEA
- NIPBL (NIPBL cohesin loading factor): involved in, IBA; IEA
- TGFB2 (transforming growth factor beta 2): involved in, ISS

Genes annotated directly: involved in, IEA (9):
- NOTCH3 (notch receptor 3)
- GATA4 (GATA binding protein 4)
- EPHB4 (EPH receptor B4)
- FLRT2 (fibronectin leucine rich transmembrane protein 2)
- DCHS2 (dachsous cadherin-related 2)
- DCHS1 (dachsous cadherin-related 1)
- MYBPC3 (myosin binding protein C3)
- HTR2B (5-hydroxytryptamine receptor 2B)
- ALPK2 (alpha kinase 2)

Genes annotated directly: involved in, IBA (5):
BMP2, CCM2L, MESP1, MESP2, TBX19

Further genes annotated to more specific terms (91):
- WNT11 (Wnt family member 11)
- PITX2 (paired like homeodomain 2)
- RYR1 (ryanodine receptor 1)
- PLXND1 (plexin D1)
- SMAD2 (SMAD family member 2)
- RBM20 (RNA binding motif protein 20)
- TNNC1 (troponin C1, slow skeletal and cardiac type)
- HAND1 (heart and neural crest derivatives expressed 1)
- HEY2 (hes related family bHLH transcription factor with YRPW motif 2)
- FOXH1 (forkhead box H1)
- EDNRA (endothelin receptor type A)
- HAND2 (heart and neural crest derivatives expressed 2)
- DLL1 (delta like canonical Notch ligand 1)
- GSK3A (glycogen synthase kinase 3 alpha)
- TBX20 (T-box transcription factor 20)
- EDN1 (endothelin 1)
- DNAAF1 (dynein axonemal assembly factor 1)
- TBX5 (T-box transcription factor 5)
- WNT5A (Wnt family member 5A)
- LRP2 (LDL receptor related protein 2)
- ASB2 (ankyrin repeat and SOCS box containing 2)
- SFRP2 (secreted frizzled related protein 2)
- LEMD2 (LEM domain nuclear envelope protein 2)
- SOX9 (SRY-box transcription factor 9)
- EMP2 (epithelial membrane protein 2)
- SMO (smoothened, frizzled class receptor)
- BMP10 (bone morphogenetic protein 10)
- MED1 (mediator complex subunit 1)
- BMP7 (bone morphogenetic protein 7)
- TNNT2 (troponin T2, cardiac type)
- NPY2R (neuropeptide Y receptor Y2)
- ROBO2 (roundabout guidance receptor 2)
- S1PR1 (sphingosine-1-phosphate receptor 1)
- SOX11 (SRY-box transcription factor 11)
- DLL4 (delta like canonical Notch ligand 4)
- ADAMTS5 (ADAM metallopeptidase with thrombospondin type 1 motif 5)
- NRP2 (neuropilin 2)
- PROX1 (prospero homeobox 1)
- GJA5 (gap junction protein alpha 5)
- ID2 (inhibitor of DNA binding 2)
- IHH (Indian hedgehog signaling molecule)
- MYL3 (myosin light chain 3)
- CCDC40 (coiled-coil domain 40 molecular ruler complex subunit)
- SMAD4 (SMAD family member 4)
- NRP1 (neuropilin 1)
- TGFB1 (transforming growth factor beta 1)
- CTNNB1 (catenin beta 1)
- ZFPM2 (zinc finger protein, FOG family member 2)
- HAS2 (hyaluronan synthase 2)
- NPHP3 (nephrocystin 3)
- SOX4 (SRY-box transcription factor 4)
- NPY5R (neuropeptide Y receptor Y5)
- VANGL2 (VANGL planar cell polarity protein 2)
- TGFBR3 (transforming growth factor beta receptor 3)
- ISL1 (ISL LIM homeobox 1)
- NOTCH1 (notch receptor 1)
- HES1 (hes family bHLH transcription factor 1)
- ELN (elastin)
- FOXF1 (forkhead box F1)
- SMAD6 (SMAD family member 6)
- RBP4 (retinol binding protein 4)
- SNAI1 (snail family transcriptional repressor 1)
- ZFPM1 (zinc finger protein, FOG family member 1)
- JAG1 (jagged canonical Notch ligand 1)
- ADGRG6 (adhesion G protein-coupled receptor G6)
- GATA3 (GATA binding protein 3)
- SLIT2 (slit guidance ligand 2)
- SOX17 (SRY-box transcription factor 17)
- NKX2-5 (NK2 homeobox 5)
- NPY1R (neuropeptide Y receptor Y1)
- GATA5 (GATA binding protein 5)
- DSP (desmoplakin)
- APLNR (apelin receptor)
- MYLK2 (myosin light chain kinase 2)
- SLIT3 (slit guidance ligand 3)
- POU4F1 (POU class 4 homeobox 1)
- PRICKLE1 (prickle planar cell polarity protein 1)
- SHOX2 (SHOX homeobox 2)
- TNNI3 (troponin I3, cardiac type)
- ENG (endoglin)
- CDC42 (cell division cycle 42)
- SMAD7 (SMAD family member 7)
- HEYL (hes related family bHLH transcription factor with YRPW motif like)
- DVL2 (dishevelled segment polarity protein 2)
- DVL1 (dishevelled segment polarity protein 1)
- GATA6 (GATA binding protein 6)
- TGFBR1 (transforming growth factor beta receptor 1)
- PKP2 (plakophilin 2)
- SEMA3C (semaphorin 3C)
- ADAMTS19 (ADAM metallopeptidase with thrombospondin type 1 motif 19)
- MEF2C (myocyte enhancer factor 2C)
